Phenotype: lethal (part 14 of 15)
Species: Drosophila melanogaster
Database: FlyBase phenotype annotations (phenotypic class, or the anatomical structure affected)
Description: A phenotype of a population that is the death of all animals in that population at some stage or stages prior to becoming a mature adult, where mature is defined as after adult stage A3 (FBdv:00006012).
Identifier: FBcv:0000351
Parent terms: is a increased mortality during development
Child terms with annotated genes: lethal - all die before end of P-stage (2703)
Aspect: phenotypic class
Further genes annotated only to more specific terms: 1184

Genes whose perturbation gives this phenotype, continued:
- l(3)80Fj: l(3)80Fj<Z1261> (recessive) PMID:30948422; l(3)80Fj<Z4577> (recessive) PMID:30948422
- Zif: Zif<LA00955> (recessive)
- l(3)87Db: l(3)87Db<3>; l(3)87Db<4>; l(3)87Db<5>; 3 more
- Mod(GMroX1)B: Mod(GMroX1)B<159> (male, recessive) PMID:20537125; Mod(GMroX1)B<145> (male, recessive) PMID:20537125; Mod(GMroX1)B<159> (female, recessive) PMID:20537125; 1 more
- l(1)7Da: l(1)7Da<4-5> (recessive)
- l(2)SH1296: l(2)SH1296<SH1296> (recessive)
- l(2)k16207: l(2)k16207<k16207> (recessive); l(2)k16207<k16207> (recessive) PMID:10471706
- trc: trc<S066917a> (recessive); trc<S066917a> PMID:15591127
- l(3)S047324: l(3)S047324<S047324> (recessive) PMID:9409831
- l(2)41Ae: l(2)41Ae<32> (recessive) PMID:823073; l(2)41Ae<34> (recessive) PMID:823073; l(2)41Ae<12> (recessive) PMID:823073; 26 more
- TfIIS: TfIIS<unspecified> (recessive) PMID:2123463
- l(1)L6: l(1)L6<1> (recessive)
- l(3)D67: l(3)D67<OL77> (recessive) PMID:16749923; l(3)D67<D67> (recessive) PMID:16749923
- l(1)U10: l(1)U10<1> (recessive) PMID:8382175
- l(3)S106810: l(3)S106810<S106810> (recessive) PMID:9409831
- ftz: ftz<hs.PS> (heat sensitive) PMID:11245576; ftz<6> (recessive) PMID:17249041; ftz<10> (recessive) PMID:17249042; 6 more
- jaft: jaft<477> (recessive) PMID:15744048; jaft<789> (recessive) PMID:15744048; jaft<447> (recessive) PMID:15744048; 1 more
- scra (scraps): scra<5> (egg stage, maternal effect) PMID:15930114; scra<6> (egg stage, maternal effect) PMID:15930114; scra<k09008a> (recessive) PMID:10471706; 6 more
- l(3)S127704a: l(3)S127704a<S127704a> (recessive) PMID:9409831
- RpS12: RpS12<s2783> (recessive); RpS12<s2783> (recessive) PMID:10471706
- Asx: Asx<8> (recessive) PMID:10394912; Asx<14> (recessive) PMID:10394912; Asx<IV> (recessive) PMID:9604891; 12 more
- l(2)k14614: l(2)k14614<k14614> (recessive)
- InR: InR<93Dj-3> (recessive) PMID:17246190; InR<05545> (recessive) PMID:10471706; InR<93Dj-5> (recessive) PMID:17246190; 9 more
- Tfb5: Tfb5<SH1279> (recessive)
- l(3)neo53b (lethal (3) neo53b): l(3)neo53b<1> (recessive) PMID:2830671
- l(2)k06506: l(2)k06506<k06506> (recessive) PMID:10471706; l(2)k06506<k06506> (recessive)
- l(3)HC1: l(3)HC1<1>
- l(1)G0324: l(1)G0324<G0324> (pupal stage); l(1)G0324<G0324> (pharate adult stage)
- ird27: ird27<1> (recessive) PMID:11560896
- l(2)37CDb (lethal (2) 37CDb): l(2)37CDb<E137> (recessive) PMID:826448
- E(gl)2C: E(gl)2C<SC1> (recessive) PMID:8846898
- gl(3R)53-6: gl(3R)53-6<3R-53-6> (recessive); gl(3R)53-6<3R-53-6> (embryonic stage, germline clone, recessive, rescuable maternal effect)
- l(2)SH0761: l(2)SH0761<SH0761> (recessive)
- l(3)s2681: l(3)s2681<s2681> (recessive)
- RpS27A: RpS27A<04820> (recessive); RpS27A<mfs31> (recessive) PMID:9370286; RpS27A<04820> (recessive) PMID:10471706; 1 more
- spen: spen<k06805> (recessive); spen<k06805> (recessive) PMID:10704397; spen<k06805> (recessive) PMID:10471706; 27 more
- stol: stol<MI01722> PMID:25824290; stol<MI01722-GFSTF.0> PMID:25824290
- CDase: CDase<1> (recessive) PMID:21148295
- l(2)SH0639: l(2)SH0639<SH0639> (recessive)
- RpL30: RpL30<SH0229> (recessive); RpL30<CB03373> PMID:17194782; RpL30<k10117> (recessive); 8 more
- l(2)49Dc: l(2)49Dc<2> (recessive) PMID:3143621; l(2)49Dc<3> (recessive) PMID:3143621
- l(3)S059011: l(3)S059011<S059011> (recessive)
- l(2)SH0307: l(2)SH0307<SH0307> (recessive)
- Vha100-2: Vha100-2<PBss> (recessive) PMID:15342518; Vha100-2<D2> PMID:32754202
- l(3)SH045: l(3)SH045<SH045> (recessive)
- l(2)10565a: l(2)10565a<10565a> (recessive) PMID:10471706
- l(2)k16805: l(2)k16805<k16805> (recessive); l(2)k16805<k16805> (recessive) PMID:10471706
- sns: sns<A3.24> (recessive) PMID:10859168; sns<MI03001> PMID:25824290
- E(ro<DOM>)3222: E(ro<DOM>)3222<3222> (recessive) PMID:11063695
- l(3)93DFa: l(3)93DFa<E1> (recessive) PMID:8603594; l(3)93DFa<E4> (recessive) PMID:8603594
- shep: shep<BG01322> PMID:22530061
- l(3)05820: l(3)05820<05820> (recessive) PMID:10471706
- l(3)63Ef: l(3)63Ef<15> PMID:10772789; l(3)63Ef<33> PMID:10772789
- l(3)S052813b: l(3)S052813b<S052813b> (recessive) PMID:9409831
- Opa1: Opa1<s3475> (recessive) PMID:10471706; Opa1<f02779> PMID:18193945; Opa1<s3475> PMID:18193945
- l(3)01619: l(3)01619<01619> (recessive) PMID:9584098
- 2L2953: 2L2953<2L2953> (recessive) PMID:17603107
- l(1)11Fc: l(1)11Fc<16-100> (semidominant, cold sensitive)
- CG2926: CG2926<HK251> (recessive)
- gl(2L)159-23: gl(2L)159-23<2L-159-23> (recessive); gl(2L)159-23<2L-159-23> (embryonic stage, germline clone, non-rescuable maternal effect, recessive)
- l(3)ry114: l(3)ry114<1> (recessive) PMID:1849859
- l(1)19Cd: l(1)19Cd<800D9> (recessive) PMID:1996129
- fzy: fzy<7> (recessive, heat sensitive) PMID:8223258; fzy<5> (recessive, heat sensitive) PMID:8223258; fzy<6> (recessive, heat sensitive) PMID:8223258; 1 more
- 2L2938: 2L2938<2L2938> (recessive) PMID:17603108
- Mms19: Mms19<e00210> (recessive) PMID:20107052; Mms19<EY00797> (maternal effect) PMID:29361561
- l(3)SH160: l(3)SH160<SH160> (recessive)
- nsl1: nsl1<1> (first instar larval stage, recessive) PMID:20095054; nsl1<S009413>; nsl1<06536>; 4 more
- l(3)73Ac: l(3)73Ac<4> (recessive) PMID:2118870; l(3)73Ac<5> (recessive) PMID:2118870; l(3)73Ac<2> (recessive) PMID:2118870; 2 more
- Phb2: Phb2<03709> (recessive) PMID:10471706
- fs(2)PC4-U: fs(2)PC4-U<133> (maternal effect, recessive)
- Ltn1: Ltn1<1> PMID:16049108
- Top2: Top2<d05357> (recessive) PMID:21304601; Top2<35-5> (recessive) PMID:22923380; Top2<35-1> (recessive) PMID:22923380; 4 more
- 2L3500: 2L3500<2L3500> (recessive) PMID:17603107
- l(3)ry85: l(3)ry85<1> (recessive) PMID:1849859; l(3)85.43<85.43>
- l(3)s2564: l(3)s2564<s2564> (recessive)
- l(3)96Bf: l(3)96Bf<1> (recessive)
- l(3)neo35: l(3)neo35<1> (recessive) PMID:10471706; l(3)neo35<1> (recessive) PMID:2830671
- MED24: MED24<psg5a> PMID:24374353
- Alg10 (ALG10 alpha-1,2-glucosyltransferase): Alg10<wgd> PMID:39191750
- Pcl: Pcl<2> (recessive) PMID:6813190; Pcl<5> PMID:3098596; Pcl<s1859> (recessive) PMID:10471706; 5 more
- bel: bel<L4740> (recessive) PMID:10471706; bel<S047110> (recessive); bel<M2> (recessive); 3 more
- Clic: Clic<G0472> (heat sensitive) PMID:22239914; Clic<EY04209> (heat sensitive) PMID:22239914
- l(3)S056113: l(3)S056113<S056113> (recessive); l(3)S056113<S056113> (recessive) PMID:9409831
- l(3)S042018: l(3)S042018<S042018> (recessive) PMID:9409831
- l(2)SH1391: l(2)SH1391<SH1391> (recessive)
- l(1)L19: l(1)L19<1> (recessive)
- l(3)neo46: l(3)neo46<1> (recessive) PMID:2830671
- fs(1)A457: fs(1)A457<M1> (maternal effect)
- fng: fng<rG554> (recessive) PMID:10471706; fng<129> (recessive) PMID:7954826; fng<92> (recessive) PMID:7954826; 6 more
- PdL45C1: PdL45C1<PdL45C1> (recessive) PMID:11454765
- RhoGAP71E: RhoGAP71E<j6B9> (recessive); RhoGAP71E<j6B9> (recessive) PMID:10471706
- Su(tor)2-28: Su(tor)2-28<1> (maternal effect, recessive) PMID:8384582
- v: v<ML-1> (male) PMID:1628810; v<Ee33> (male) PMID:7513798; v<ML-2> (male) PMID:1628810; 3 more
- AP-2alpha (Adaptor Protein complex 2, alpha subunit): AP-2α<MI06502> PMID:25824290; AP-2α<MI06502-GFSTF.1> PMID:25824290; AP-2α<SH0460> (recessive); 2 more
- l(3)D7: l(3)D7<CL89> (recessive) PMID:16749923; l(3)D7<D7> (recessive) PMID:16749923
- l(1)G0219: l(1)G0219<G0219> (recessive); l(1)G0219<G0219> (pupal stage); l(1)G0219<G0219> (pharate adult stage)
- AMPKalpha: AMPKα<Δ39> (P-stage) PMID:20478298; AMPKα<D1> (embryonic stage, maternal effect) PMID:17486097; AMPKα<D1> (pupal stage) PMID:17486097; 1 more
- l(1)11Ad: l(1)11Ad<4> (recessive) PMID:3106148
- PIG-B (Phosphatidylinositol glycan anchor biosynthesis class B): PIG-B<13> (recessive) PMID:30266758
- l(2)31Et: l(2)31Et<unspecified> (recessive) PMID:8514131
- l(2)37Dk: l(2)37Dk<E144M> (recessive) PMID:826448
- 2L2677: 2L2677<2L2677> (recessive) PMID:17603108
- Bm (Bumpy): Bm<1> (recessive)
- l(2)SH1954: l(2)SH1954<SH1954> (recessive)
- Rab7: Rab7<Gal4-KO> PMID:33666175
- l(2)k16210: l(2)k16210<k16210> (recessive); l(2)k16210<k16210> (recessive) PMID:10471706
- tmod: tmod<CA07346> PMID:17194782; tmod<02288> (recessive) PMID:10471706; tmod<02288> (recessive); 8 more
- onecut: onecut<x122> (recessive) PMID:16613832; onecut<x49> (recessive) PMID:16613832
- sun: sun<EM67> (recessive) PMID:15133470; sun<EM67> (recessive); sun<EM67> (recessive) PMID:15834145; 2 more
- l(1)20BFa: l(1)20BFa<400C20a> (recessive) PMID:1996129
- glu: glu<k08819> (recessive); glu<k08819> (recessive) PMID:10471706; glu<k06821a> (recessive) PMID:10471706
- CaMKII: CaMKII<3> (recessive); CaMKII<3> (recessive) PMID:4208793; CaMKII<3> (recessive) PMID:5569209; 27 more
- l(1)20Cc: l(1)20Cc<C2.5.5> (recessive) PMID:1996129
- l(2)SH1702: l(2)SH1702<SH1702> (recessive)
- Fs(2)Ket (Female sterile (2) Ketel): Fs(2)Ket<RE31> (maternal effect, recessive, cold sensitive) PMID:9406612; Fs(2)Ket<31> (recessive) PMID:9649534; Fs(2)Ket<49> (recessive) PMID:9649534; 2 more
- l(2)05271b: l(2)05271b<05271b> (recessive) PMID:11102372
- l(3)S065312b: l(3)S065312b<S065312b> (recessive) PMID:9409831
- rt: rt<12a> (recessive)
- l(2)SH0180: l(2)SH0180<SH0180> (recessive)
- l(1)04: l(1)04<04> (recessive)
- Xpd: Xpd<SH2137> PMID:25431422; Xpd<SH2137> (recessive) PMID:20300654; Xpd<SH2137> (recessive)
- l(2)M11: l(2)M11<1> (recessive) PMID:1363544
- Gdi: Gdi<H1> (recessive); Gdi<J2> (recessive); Gdi<CA07108> PMID:17194782; 3 more
- unc-104: unc-104<bris> (recessive) PMID:16415365; unc-104<MI07215> PMID:25824290
- amn: amn<PL15> (recessive) PMID:11744370
- sub: sub<Dub> (recessive); sub<137D> (maternal effect, recessive) PMID:11973304; sub<131> (maternal effect, recessive) PMID:11973304; 7 more
- Hsc20: Hsc20<c05018> (recessive) PMID:23444034; Hsc20<f02457> (recessive) PMID:23444034
- Lis-1: Lis-1<1.2.2> (recessive) PMID:10993674; Lis-1<23F2> (recessive) PMID:10498683; Lis-1<G10.14> (recessive) PMID:10498683; 9 more
- l(2)SH2021: l(2)SH2021<SH2021> (recessive)
- so: so<D> (recessive); so<D> PMID:7910468
- lace: lace<U2> (recessive) PMID:30778062; lace<2> (recessive) PMID:30778062; lace<k05305> (recessive) PMID:30778062; 13 more
- l(2)M167: l(2)M167<DTS> (recessive) PMID:2111789; l(2)M167<DTS> (dominant, heat sensitive) PMID:7958807
- l(3)j2B9: l(3)j2B9<j2B9> (recessive); l(3)j2B9<j2B9> (recessive) PMID:10471706
- l(3)02732: l(3)02732<02732> (recessive) PMID:10471706; l(3)02732<02732> (recessive)
- l(1)12P2: l(1)12P2<1> (recessive) PMID:2499512
- Kif3C: Kif3C<A> PMID:39804955
- fs(1)A1459: fs(1)A1459<12-5087> (maternal effect); fs(1)A1459<12-1444> (maternal effect)
- r2d2: r2d2<1> (embryonic stage, recessive) PMID:18299191; r2d2<1> (embryonic stage, maternal effect, recessive) PMID:18299191
- l(3)31-1: l(3)31-1<31-1> (recessive) PMID:7707973
- l(3)S028404b: l(3)S028404b<S028404b> (recessive) PMID:9409831
- Su(var)2-8 (Suppressor of variegation 2-8): Su(var)2-8<2-8> (recessive) PMID:2505058
- l(2)25Ef: l(2)25Ef<3> (recessive) PMID:6414883; l(2)25Ef<2> (recessive) PMID:6414883; l(2)25Ef<1> (recessive) PMID:6414883
- niki: niki<6W3> PMID:12149455
- l(2)SH0436: l(2)SH0436<SH0436> (recessive)
- l(2)k16703: l(2)k16703<k16703> (recessive)
- hoip: hoip<M349> (recessive) PMID:11668674; hoip<k07607> (recessive) PMID:10471706; hoip<k07607> (recessive); 4 more
- l(2)gd1: l(2)gd1<SK2> PMID:29051389; l(2)gd1<3> (recessive) PMID:7781886; l(2)gd1<d3> (recessive) PMID:2016052; 3 more
- l(1)ESHS45: l(1)ESHS45<1> (recessive) PMID:3923338
- l(1)PB2: l(1)PB2<1> (recessive) PMID:2499512
- l(2)SH1197: l(2)SH1197<SH1197> (recessive)
- wapl: wapl<79> (recessive); wapl<79> (recessive) PMID:813108; wapl<48>; 57 more
- l(3)ry105 (lethal (3) ry105): l(3)ry105<1> (recessive) PMID:1849859; l(3)ry105<1> (recessive) PMID:7698644
- htk: htk<47> PMID:26234214; htk<39> PMID:26234214; htk<71> PMID:26234214
- Unc-76: Unc-76<G0333> (larval stage); Unc-76<G0066> (larval stage); Unc-76<G0360> (larval stage); 23 more
- sing: sing<22> (recessive) PMID:17537424; sing<23> (recessive) PMID:17537424; sing<27> (recessive) PMID:17537424
- dsl: dsl<1> (recessive) PMID:6813163; dsl<m137> (recessive) PMID:6813163; dsl<e20> (recessive) PMID:6813163; 3 more
- dwg: dwg<10> (recessive) PMID:4373306; dwg<12> (recessive) PMID:4373306; dwg<19> (recessive) PMID:166020; 31 more
- l(2)37Cn: l(2)37Cn<E68> (recessive) PMID:826448
- l(2)k10201 (lethal (2) k10201): l(2)k10201<k10201> (recessive) PMID:8985246
- l(1)2BCa: l(1)2BCa<5-114> (recessive); l(1)2BCa<14-28> (recessive)
- l(1)G0161 (lethal (1) G0161): l(1)G0161<G0161> (female); l(1)G0161<G0161> (recessive)
- l(3)S124310b: l(3)S124310b<S124310b> (recessive) PMID:9409831
- mys: mys<G0281> (recessive); mys<10> (embryonic stage, recessive) PMID:2499512; mys<G0281> (embryonic stage); 18 more
- nej: nej<G0112> (adult stage); nej<3> (recessive) PMID:9832527; nej<G0350> (recessive); 11 more
- l(3)S139101: l(3)S139101<S139101> (recessive)
- l(3)87Em: l(3)87Em<59-2> (recessive) PMID:8582613
- l(1)16Fc: l(1)16Fc<17266> (maternal effect) PMID:2116353; l(1)16Fc<2496> (maternal effect) PMID:2116353; l(1)16Fc<2> (maternal effect) PMID:2116353
- l(2)NC204: l(2)NC204<NC204> (recessive)
- l(1)ESHS12: l(1)ESHS12<1> (recessive) PMID:3923338
- l(1)304-68: l(1)304-68<1> (recessive) PMID:17246887
- CTCF: CTCF<30> (recessive) PMID:20673338
- l(2)k00611: l(2)k00611<k00611> (recessive) PMID:10471706; l(2)k00611<k00611> (recessive)
- dati (datilografo): dati<102CDd-2> (recessive) PMID:14170379; dati<102CDd-2> (recessive) PMID:5569209; dati<102CDd-2> (recessive); 1 more
- l(4)102ABd: l(4)102ABd<1> (recessive) PMID:5569209; l(4)102ABd<7> (recessive) PMID:14170379; l(4)102ABd<2> (recessive) PMID:5569209; 9 more
- mol: mol<35Bb-1> (recessive); mol<35Bb-1> (recessive) PMID:115744; mol<e02670> (recessive); 9 more
- l(2)k12502b: l(2)k12502b<k12502b> (recessive)
- l(2)SH1709: l(2)SH1709<SH1709> (recessive)
- l(2)SH2280: l(2)SH2280<SH2280> (recessive)
- l(2)SH0662: l(2)SH0662<SH0662> (recessive)
- l(3)ry82: l(3)ry82<1> (recessive) PMID:1849859
- Tctp: Tctp<EY09182> (recessive) PMID:17301792
- l(3)DTS10: l(3)DTS10<1> (dominant, heat sensitive) PMID:4349421
- flfl: flfl<L4179> (recessive); flfl<L4179> (recessive) PMID:10471706
- l(3)S102611: l(3)S102611<S102611> (recessive) PMID:9409831
- Dok: Dok<G0331> (adult stage); Dok<G0331> (pharate adult stage); Dok<PG155> (recessive) PMID:11744370; 1 more
- l(3)82Fj: l(3)82Fj<1> (recessive)
- l(3)S048716b: l(3)S048716b<S048716b> (recessive) PMID:9409831
- l(1)H22.1: l(1)H22.1<H22.1> (recessive) PMID:1379333
- l(2)39CDa: l(2)39CDa<4351> (recessive) PMID:9858716
- l(2)SH1625: l(2)SH1625<SH1625> (recessive)
- l(3)02733: l(3)02733<10619> (recessive); l(3)02733<02733> (recessive) PMID:10471706; l(3)02733<10619> (recessive) PMID:10471706; 1 more
- bun: bun<06708> (recessive); bun<05479> (recessive); bun<ND753> (recessive) PMID:22192913; 33 more
- l(2)SH1155: l(2)SH1155<SH1155> (recessive)
- Kdm5: Kdm5<10424> (recessive) PMID:11014813; Kdm5<10424> (recessive) PMID:10471706; Kdm5<k06801> (recessive) PMID:10471706; 5 more
- l(1)815-12: l(1)815-12<815-12> (recessive)
- l(3)S142909: l(3)S142909<S142909> (recessive)
- lobo: lobo<CB04263> PMID:17194782
- EG79: EG79<EG79> (recessive) PMID:19948010
- l(2)k03610: l(2)k03610<k03703> (recessive); l(2)k03610<k03610> (recessive) PMID:10471706; l(2)k03610<k03703> (recessive) PMID:10471706; 1 more
- l(3)88EFi: l(3)88EFi<unspecified> (recessive) PMID:11901121
- l(3)L3051: l(3)L3051<L3051> (recessive); l(3)L3051<L3051> (recessive) PMID:10471706
- bon: bon<21B> (female, first instar larval stage, recessive) PMID:15545640; bon<21B> (first instar larval stage, male, recessive) PMID:15545640; bon<21B> (recessive) PMID:11336699; 5 more
- l(2)k09318: l(2)k09318<k09318> (recessive) PMID:10471706; l(2)k09318<k09318> (recessive)
- l(2)45Bc: l(2)45Bc<k05611a> (recessive) PMID:10471706; l(2)45Bc<k05611a> (recessive)
- fs(1)M41: fs(1)M41<1> (rescuable maternal effect)
- l(2)3A2: l(2)3A2<3A2> (recessive) PMID:10101121
- Sar1: Sar1<05712> (recessive) PMID:10471706; Sar1<05712> (recessive) PMID:9584098; Sar1<28> (recessive); 3 more
- l(3)psg23: l(3)psg23<psg23> (recessive) PMID:24170736
- mge: mge<B10> PMID:19138672; mge<B10> (recessive); mge<A1> (recessive); 1 more
- l(2)SH0793: l(2)SH0793<SH0793> (recessive)
- l(2)SH1995: l(2)SH1995<SH1995> (recessive)
- mts: mts<05559> (recessive) PMID:9584098; mts<XE-2202> (recessive) PMID:8722784; mts<XE-2258> (recessive) PMID:18663356; 4 more
- l(2)46Dd: l(2)46Dd<258> PMID:8056304; l(2)46Dd<2957> PMID:8056304; l(2)46Dd<171> PMID:8056304
- Vm26Ab: Vm26Ab<QJ42> (recessive) PMID:34343463
- 2L1748: 2L1748<2L1748> (recessive) PMID:17603108
- l(1)G0307 (lethal (1) G0307): l(1)G0307<G0307> (recessive)
- l(2)k05419a: l(2)k05419a<k05419a> (recessive); l(2)k05419a<k05419a> (recessive) PMID:10471706
- ecd: ecd<1> (recessive, heat sensitive) PMID:28305675; ecd<1> (recessive, heat sensitive); ecd<1> (heat sensitive) PMID:9131782; 1 more
- Cyp303a1: Cyp303a1<unspecified> PMID:10471707
- l(2)SH0670: l(2)SH0670<SH0670> (recessive)
- l(1)2Ff: l(1)2Ff<1200E17a> (recessive) PMID:1996129
- l(3)87Be: l(3)87Be<7> (recessive) PMID:2170019; l(3)87Be<7> (recessive) PMID:8112568; l(3)87Be<4> (recessive) PMID:2170019; 3 more
- wal: wal<02516> (embryonic stage, maternal effect) PMID:8978055; wal<k14026> (recessive); wal<k14026> (recessive) PMID:10471706; 3 more
- Galphas: Gαs<R19> (recessive) PMID:11454767; Gαs<R67> (recessive) PMID:11454767; Gαs<R65> (recessive) PMID:11454767; 5 more
- Hcf: Hcf<C> PMID:39804955
- Meltrin: Meltrin<CB02076> PMID:17194782; Meltrin<MI09878> PMID:25824290
- l(2)SH1180: l(2)SH1180<SH1180> (recessive)
- Tpi: Tpi<attP> (recessive) PMID:23641070; Tpi<R188A> (recessive) PMID:31075491; Tpi<sgk-js10> (recessive) PMID:16980388; 3 more
- wupA: wupA<8384> (semidominant) PMID:1899228; wupA<24597> (semidominant) PMID:9872957; wupA<8384> (semidominant) PMID:9872957; 11 more
- l(2)E22: l(2)E22<E22> (recessive) PMID:10581287
- l(3)L0539: l(3)L0539<L0539> (recessive) PMID:10471706; l(3)L0539<L0539> (recessive)
- l(2)39ADd: l(2)39ADd<H221> PMID:17249097
- l(3)93Bj: l(3)93Bj<GMroX1> (recessive) PMID:10481915
- l(3)S047418: l(3)S047418<S047418> (recessive)
- dbe: dbe<SK1> PMID:29051389; dbe<SK3> PMID:29051389; dbe<k06708> (recessive); 5 more
- dar1: dar1<unspecified> (recessive) PMID:7789770; dar1<A11> (recessive); dar1<D6> (recessive)
- l(2)k17002: l(2)k17002<k11534> (recessive); l(2)k17002<k11534> (recessive) PMID:10471706; l(2)k17002<k17002> (recessive) PMID:10471706; 1 more
- l(2)PW27: l(2)PW27<unspecified> (recessive)
- E(Sxl): E(Sxl)<P1> (recessive)
- eIF5B: eIF5B<Δ1> (recessive) PMID:10678180; eIF5B<Δ2> (recessive) PMID:10678180
- l(3)S023635: l(3)S023635<S023635> (recessive); l(3)S023635<S023635> (recessive) PMID:9409831; l(3)S023635<S072603> (recessive) PMID:9409831; 4 more
- l(2)SH0065: l(2)SH0065<SH0065> (recessive)
- ap: ap<3cq1> (recessive) PMID:7579572; ap<W5> (recessive) PMID:7579572; ap<4> (recessive) PMID:12769946; 12 more
- Ank2: Ank2<f00518> PMID:25800091; Ank2<f02001> (recessive) PMID:18439405
- Mocs1: Mocs1<12> (recessive) PMID:3092803; Mocs1<14> (recessive) PMID:3092803; Mocs1<11> (recessive) PMID:3092803; 3 more
- l(2)IR4: l(2)IR4<IR4> (recessive) PMID:9223313
- soz: soz<4> (recessive) PMID:6408464; soz<1> (recessive) PMID:6408464; soz<3> (recessive) PMID:6408464; 1 more
- Rb97D (Ribonuclear protein at 97D): Rb97D<1> PMID:31292260
- Cip4: Cip4<CC01311> PMID:17194782
- disp: disp<S037707> (embryonic stage, recessive, rescuable maternal effect) PMID:10619433; disp<S037707> (pupal stage, recessive) PMID:10619433
- l(2)49Fm: l(2)49Fm<3> (recessive) PMID:3143621; l(2)49Fm<1> (recessive) PMID:3143621; l(2)49Fm<2> (recessive) PMID:3143621
- mxc: mxc<G48> (recessive) PMID:7854313; mxc<16a-1> (pupal stage, recessive) PMID:12454071; mxc<1> (recessive) PMID:37281385; 3 more
- Traf4: Traf4<3> PMID:21986496; Traf4<3> PMID:19823683
- l(3)S144201b: l(3)S144201b<S144201b> (recessive) PMID:9409831
- l(2)k12701: l(2)k12701<k12701> (recessive) PMID:10471706; l(2)k12701<k12701> (recessive)
- l(1)9-38-1: l(1)9-38-1<1> (recessive) PMID:8244005; l(1)9-38-1<1> (recessive)
- l(3)S094615b: l(3)S094615b<S094615b> (recessive) PMID:9409831
- Rst(3)amd (alpha methyl dopa-resistant on 3): Rst(3)amd<PR45> (recessive); Rst(3)amd<PR40> (recessive)
- l(2)k11201: l(2)k11201<k11205> (recessive)
- mod(mdg4): mod(mdg4)<03> (recessive) PMID:10790390; mod(mdg4)<20> PMID:17277376; mod(mdg4)<340> PMID:17277376; 29 more
- l(1)15ACa: l(1)15ACa<18-149> (recessive)
- l(2)k17003: l(2)k17003<k17003> (recessive)
- l(1)1Eg: l(1)1Eg<DCE-17> (recessive) PMID:1996129; l(1)1Eg<DCE-21> (recessive) PMID:1996129
- l(3)70Ae: l(3)70Ae<E70> (recessive)
- spag: spag<unspecified> PMID:25951229; spag<1> (recessive); spag<k12101> (recessive) PMID:9372188; 1 more
- l(1)adl10: l(1)adl10<1> (heat sensitive) PMID:17246331
- Cap-G (Chromosome associated protein G): Cap-G<49Ff-8> (recessive) PMID:3143621; Cap-G<49Ff-6> (recessive) PMID:9668104; Cap-G<49Ff-6> (recessive) PMID:3143621; 9 more
- tsu: tsu<5> (recessive) PMID:11691839; tsu<EP567> (recessive) PMID:11696323; tsu<4> (recessive) PMID:11691839; 2 more
- tak: tak<V42> (recessive) PMID:9755209; tak<V27> (recessive) PMID:9755209
- l(2)k17026: l(2)k17026<k17026> (recessive)
- Cont: Cont<ex956> PMID:15459097
- Psa: Psa<06226> (recessive); Psa<06240> (recessive) PMID:10471706
- l(2)PC4-C: l(2)PC4-C<388> (recessive); l(2)PC4-C<197> (recessive)
- l(3)S099312: l(3)S099312<S099312> (recessive)
- l(3)j00015: l(3)j00015<j00015> (recessive)
- l(3)S145709: l(3)S145709<S145709> (recessive)
- l(3)S004021: l(3)S004021<S004021> (recessive)
- l(1)815-5: l(1)815-5<815-5> (recessive)
- l(2)k13914: l(2)k13914<k13914> (recessive) PMID:9491068
- l(2)CA7 (lethal (2) CA7): l(2)CA7<PA43> (recessive); l(2)CA7<C163> (recessive)
- Ras85D: Ras85D<Sutor-341> (recessive) PMID:8978043; Ras85D<e2F> (recessive) PMID:1934068; Ras85D<e1B> PMID:8978043; 14 more
- l(2)49Fo: l(2)49Fo<2> (recessive) PMID:3143621
- l(1)K3: l(1)K3<1> (recessive)
- l(3)S028317: l(3)S028317<S028317> (recessive) PMID:9409831; l(3)S028317<S028317> (recessive)
- l(4)102CDi: l(4)102CDi<1> (recessive) PMID:14170379; l(4)102CDi<2> (recessive) PMID:5569209; l(4)102CDi<2> (recessive) PMID:14170379; 2 more
- l(2)24Ae: l(2)24Ae<5-77> (recessive); l(2)24Ae<5-38> (recessive)
- l(1)carot3 (lethal (1) carot3): l(1)carot3<1> (recessive) PMID:6408464; l(1)carot3<1> (recessive)
- Polr1D: Polr1D<1> (recessive) PMID:8176361; Polr1D<ts1> (recessive) PMID:8176361
- CG7326: CG7326<PL75> (recessive) PMID:11744370
- Duox: Duox<T16> PMID:8001779; Duox<KG07745> (recessive) PMID:26587980; Duox<Cy> (recessive) PMID:26587980; 18 more
- l(3)psg17: l(3)psg17<psg17> (recessive) PMID:24170736
- CG15784: CG15784<PG126> (recessive) PMID:11744370
- sls: sls<62Ca-19> (recessive) PMID:2511069; sls<j1D7> (recessive); sls<j1D7> (recessive) PMID:10471706; 35 more
- l(3)98Dm: l(3)98Dm<M217> (recessive)
- gbb: gbb<1> PMID:22472650; gbb<3> (recessive) PMID:10353905; gbb<1> (recessive) PMID:9735359; 1 more
- l(3)S066619b: l(3)S066619b<S066619b> (recessive) PMID:9409831
- Polr2B (RNA polymerase II subunit B): Polr2B<S1R1> (recessive) PMID:2352953; Polr2B<S2R> (recessive) PMID:2352953; Polr2B<Z36> (heat sensitive) PMID:9669327; 44 more
- hig (hikaru genki): hig<P1> PMID:8461133
- l(1)40b: l(1)40b<1>
- l(2)SH1603: l(2)SH1603<SH1603> (recessive)
- l(1)296-19: l(1)296-19<1> (recessive) PMID:17246887
- l(3)CB24: l(3)CB24<CB24> (recessive) PMID:28305958
- Su(ss): Su(ss)<1> (recessive)
- l(2)SH0116: l(2)SH0116<SH0116> (recessive)
- l(3)04836: l(3)04836<04836> (recessive) PMID:9584098
- AsnRS: AsnRS<1> (recessive) PMID:826448; AsnRS<3> (recessive) PMID:826448; AsnRS<2> (recessive) PMID:826448
- l(2)39DEg: l(2)39DEg<K213> PMID:17249097
- fu: fu<57> PMID:28305630; fu<14> PMID:28305630; fu<44> PMID:28305630; 16 more
- Papss: Papss<1> (recessive) PMID:16049108; Papss<3> (recessive) PMID:16049108; Papss<2> (recessive) PMID:16049108; 1 more
- fw: fw<34e> (female, pupal stage) PMID:9006078
- CCT8: CCT8<03996> (recessive) PMID:10471706; CCT8<03995> (recessive)
- l(2)SH0378: l(2)SH0378<SH0378> (recessive)
- 2L3267: 2L3267<2L3267> (recessive) PMID:17603108
- Inx2: Inx2<G0317> (female); Inx2<G0016> (larval stage, recessive) PMID:11956317; Inx2<PG46> (recessive) PMID:11744370; 29 more
- l(2)SH2325: l(2)SH2325<SH2325> (recessive)
- l(2)M65: l(2)M65<DTS> (recessive, cold sensitive) PMID:2111789
- Vha68-2: Vha68-2<R6> PMID:20460366; Vha68-2<01510> PMID:20460366; Vha68-2<01510> (recessive); 9 more
- para: para<sbl-2> (recessive, heat sensitive) PMID:2106470; para<sbl-1> (recessive, heat sensitive) PMID:2106470; para<ts1> (recessive, heat sensitive) PMID:8005416; 27 more
- BicC: BicC<AA4> (maternal effect) PMID:7538070; BicC<5> (maternal effect) PMID:7538070; BicC<5> (maternal effect) PMID:2123463; 19 more
- l(1)10Bj (lethal (1) 10Bj): l(1)10Bj<2> (recessive)
- l(2)60Dc (lethal (2) 60Dc): l(2)60Dc<B485> (recessive) PMID:2127581
- l(3)A41: l(3)A41<E50> (recessive) PMID:16749923; l(3)A41<A41> (recessive) PMID:16749923
- l(1)19Fh: l(1)19Fh<B2.45.4> (recessive) PMID:1996129
- l(3)A11: l(3)A11<A572> (recessive) PMID:16749923; l(3)A11<E80> (recessive) PMID:16749923; l(3)A11<A11> (recessive) PMID:16749923; 2 more
- lin: lin<8> (recessive) PMID:11973305; lin<7> (recessive) PMID:11973305; lin<9> (recessive) PMID:11973305; 1 more
- S: S<Koj-R3> (recessive) PMID:10068471; S<2J1> (recessive) PMID:8770593; S<SCG9> (recessive) PMID:8846898; 77 more
- l(3)76BDg: l(3)76BDg<S095501> (recessive); l(3)76BDg<1> (recessive)
- l(3)S043925b: l(3)S043925b<S043925b> (recessive) PMID:9409831
- l(3)F582: l(3)F582<F582> (recessive) PMID:16749923; l(3)F582<G82> (recessive) PMID:16749923
- l(3)04069b: l(3)04069b<04069b> (recessive) PMID:10471706
- EY3-3: EY3-3<xBE183> (recessive) PMID:10655223; EY3-3<xF6> (recessive) PMID:10655223
- l(1)M123.2: l(1)M123.2<M123.2> (recessive) PMID:1379333
- IP3K1: IP3K1<KG02192> PMID:26613949
- l(2)k07813: l(2)k07813<k07813> (recessive) PMID:9491068
- l(3)S138901b: l(3)S138901b<S138901b> (recessive) PMID:9409831
- limo: limo<1> (recessive)
- S(CycE[JP])20S1: S(CycE<JP>)20S1<20S1> (recessive) PMID:15454540
- Mes2: Mes2<KG02901> (first instar larval stage) PMID:17029287; Mes2<KG02901> (first instar larval stage, germline clone) PMID:17029287
- l(1)14ABa: l(1)14ABa<D73> (recessive) PMID:3923338
- ver: ver<1> (recessive) PMID:20679394
- fz2: fz2<C2> PMID:30341100
- fry: fry<02240> (recessive) PMID:10471706; fry<02240> (recessive) PMID:11526084; fry<02240> (recessive)
- l(1)ESHS7: l(1)ESHS7<1> (recessive) PMID:3923338
- Doa (Darkener of apricot): Doa<12-44> (recessive) PMID:12930750; Doa<3B> (recessive) PMID:7690728; Doa<S084402> (recessive); 25 more
- l(1)1Ec: l(1)1Ec<9> (recessive) PMID:6408464; l(1)1Ec<11> (recessive) PMID:3923338; l(1)1Ec<11> (recessive) PMID:6408464; 1 more
- l(3)82Cb: l(3)82Cb<GMroX1> (recessive) PMID:10481915
- l(2)34Dh: l(2)34Dh<Z2321>
- l(3)S115909: l(3)S115909<S115909> (recessive)
- l(3)tk21: l(3)tk21<tk21> (recessive)
- l(3)S092405: l(3)S092405<S092405> (recessive); l(3)S092405<S092405> (recessive) PMID:9409831
- l(2)SH1938: l(2)SH1938<SH1938> (recessive)
- Dcr-1: Dcr-1<Q1147X> PMID:22715390; Dcr-1<Q770X> (recessive) PMID:22540035; Dcr-1<Q1233X> (recessive) PMID:22540035; 7 more
- l(2)SH2022: l(2)SH2022<SH2022> (recessive)
- l(3)S059813: l(3)S059813<S059813> (recessive) PMID:9409831
- Ype: Ype<Chi-A> (female, recessive) PMID:35266526
- l(1)291-53: l(1)291-53<1> (recessive) PMID:17246887
- l(3)S138613a: l(3)S138613a<S138613a> (recessive) PMID:9409831
- l(3)S030704b: l(3)S030704b<S030704b> (recessive) PMID:9409831
- slug: slug<1> (recessive); slug<4> (recessive); slug<3> (recessive)
- slim: slim<s1866> (recessive); slim<s1866> (recessive) PMID:10471706
- l(1)100: l(1)100<sv> (recessive)
- l(3)s2500: l(3)s2500<s2500> (recessive) PMID:10471706; l(3)s2500<s2500> (recessive)
- l(2)k06409: l(2)k06409<k06409> (recessive); l(2)k06409<k06409> (recessive) PMID:10471706
- l(3)SH020: l(3)SH020<SH020> (recessive)
- l(3)00945: l(3)00945<00945> (recessive)
- ncd (non-claret disjunctional): ncd<1> (recessive) PMID:9182665; ncd<05884> (recessive) PMID:10471706
- l(3)72CDc: l(3)72CDc<K5> (recessive) PMID:8601490
- l(2)42Bh: l(2)42Bh<2CA> (recessive)
- erm: erm<1> PMID:20152183
- Polr3E: Polr3E<CC01921> PMID:17194782
- l(2)SH1535: l(2)SH1535<SH1535> (recessive)
- l(3)S018405: l(3)S018405<S018405> (recessive)
- spno: spno<1> (maternal effect)
- Incenp: Incenp<EC3747> PMID:18755775
- l(3)66EFg: l(3)66EFg<L10> (recessive)
- l(3)S096108: l(3)S096108<S096108> (recessive); l(3)S096108<S096108> (recessive) PMID:9409831
- lep: lep<3c6> (recessive) PMID:15998720; lep<3c5> (recessive) PMID:15998720
- Su(tor)3-1: Su(tor)3-1<38> (maternal effect, recessive) PMID:8384582; Su(tor)3-1<42> (maternal effect, recessive) PMID:8384582
- 2L1693: 2L1693<2L1693> (recessive) PMID:17603107
- RpL14: RpL14<1> (recessive) PMID:9236770
- l(3)j6E3: l(3)j6E3<j6E3> (recessive)
- Stt3B: Stt3B<j2D9> (recessive); Stt3B<j2D9> (recessive) PMID:10471706
- l(2)21Bf: l(2)21Bf<2-20A> (recessive) PMID:8005412
- SR3-10: SR3-10<S-297> (recessive) PMID:8722784; SR3-10<S-124> (recessive) PMID:8722784
- mit(1)4: mit(1)4<1> (heat sensitive) PMID:3928429
- Gmer: Gmer<SH1931> (recessive)
- l(3)S003006: l(3)S003006<S003006> (recessive)
- l(3)S005028: l(3)S005028<S005028> (recessive); l(3)S005028<S127405> (recessive)
- l(3)S047916: l(3)S047916<S047916> (recessive); l(3)S047916<S047916> (recessive) PMID:9409831
- Ankrd49: Ankrd49<5> (recessive) PMID:408228; Ankrd49<6> (recessive) PMID:408228; Ankrd49<1> (recessive) PMID:115744; 4 more
- l(1)TK235: l(1)TK235<1> (recessive) PMID:1516819
- fragile-locus-B: fragile-locus-B<205> (maternal effect) PMID:12871909
- l(3)66Ea: l(3)66Ea<GMroX1> (recessive) PMID:10481915
- l(1)G0435: l(1)G0435<G0435> (pharate adult stage); l(1)G0435<G0435> (adult stage); l(1)G0435<G0435> (recessive)
- Bl: Bl<unspecified> (recessive) PMID:814038
- l(1)1Ai: l(1)1Ai<HM17> (recessive) PMID:6408464
- l(2)SH0190: l(2)SH0190<SH0190> (recessive)
- l(3)S020114: l(3)S020114<S020114> (recessive)
- l(3)84Ee (lethal (3) 84Ee): l(3)84Ee<1> PMID:1901816
- l(3)82Fa (lethal (3) 82Fa): l(3)82Fa<3> (recessive); l(3)82Fa<T45> (recessive); l(3)82Fa<1> (recessive); 7 more
- fl(2)d: fl(2)d<1> (female, recessive) PMID:1695150; fl(2)d<1> (female, recessive) PMID:27919081; fl(2)d<2> PMID:28306022; 8 more
- l(1)N31: l(1)N31<1> (recessive)
- nw: nw<B> (recessive)
- l(2)SH0109: l(2)SH0109<SH0109> (recessive)
- dysf: dysf<6> (recessive); dysf<7> (recessive); dysf<4> (recessive); 7 more
- Su(z)4: Su(z)4<1> (recessive) PMID:4217331
- svr: svr<PG47> (recessive) PMID:11744370; svr<PG33> (recessive) PMID:20386952; svr<PG33> (recessive) PMID:11744370
- Rhp: Rhp<PL44> (recessive) PMID:11744370
- rept: rept<E55> (recessive) PMID:16749923; rept<E25> (recessive) PMID:16749923; rept<06945> (recessive) PMID:10471706; 1 more
- Zw: G6pd<lo19>; G6pd<64>; G6pd<lo15>; 2 more
